# PMC308804__F4

Organism: Homo sapiens
Source: Harmonizome dataset PFOCR Pathway Figure Associations 2023
Set type: pathway

Visualizing protein interaction networks in HPRD (Pathway Figure Optical Character Recognition, )

Genes (16):
- CAPS (calcyphosine)
- CEBPB (CCAAT enhancer binding protein beta)
- CRK (CRK proto-oncogene, adaptor protein)
- CRKL (CRK like proto-oncogene, adaptor protein)
- DRD3 (dopamine receptor D3)
- GRB2 (growth factor receptor bound protein 2)
- KDR (kinase insert domain receptor)
- LCK (LCK proto-oncogene, Src family tyrosine kinase)
- MAPK14 (mitogen-activated protein kinase 14)
- MET (MET proto-oncogene, receptor tyrosine kinase)
- NEB (nebulin)
- OPRK1 (opioid receptor kappa 1)
- SOS1 (SOS Ras/Rac guanine nucleotide exchange factor 1)
- SRC (SRC proto-oncogene, non-receptor tyrosine kinase)
- STAT3 (signal transducer and activator of transcription 3)
- SYK (spleen associated tyrosine kinase)

Study: PMC308804
Link: https://pfocr.wikipathways.org/figures/PMC308804__F4.html
